RNA splicing, via transesterification reactions
Mus musculus, Gene Ontology annotations

Splicing of RNA via a series of two transesterification reactions.

Identifier: GO:0000375
Parent terms: is a RNA splicing
Child terms with annotated genes: RNA splicing, via transesterification reactions with bulged adenosine as nucleophile (1276)
Aspect: biological process
Further genes annotated only to more specific terms: 1268
Evidence codes: IDA direct assay; IEA electronic annotation; ISO sequence orthology; ISS sequence or structural similarity; TAS traceable author statement

Genes annotated directly (9):
- Scaf11 (SR-related CTD-associated factor 11): involved in, IEA; ISO
- Slu7 (SLU7 splicing factor homolog (S. cerevisiae)): involved in, ISS; IEA; ISO
- Dbr1 (debranching RNA lariats 1): involved in, ISS; IEA; ISO
- Sf3a2 (splicing factor 3a, subunit 2): acts upstream of or within, TAS PMID:11602354
- Srsf10 (serine and arginine-rich splicing factor 10): involved in, IDA PMID:9774382; IEA; ISO
- Srrm1 (serine/arginine repetitive matrix 1): acts upstream of or within, ISO PMID:9531537
- Wdr83 (WD repeat domain containing 83): involved in, IEA; ISO
- Rbm17 (RNA binding motif protein 17): involved in, TAS PMID:9731529; IEA
- Snrnp40 (small nuclear ribonucleoprotein 40 (U5)): involved in, IEA
